Organism: Homo sapiens
Source: miEAA, NPInter mature

microRNAs (5):
hsa-miR-125b-1-3p, hsa-miR-670-3p, hsa-miR-125a-3p, hsa-miR-342-3p, hsa-miR-4319

microRNA set: CRB2
